Gene set: ece1
Organism: Homo sapiens
Source: Harmonizome dataset GeneRIF Biological Term Annotations
Set type: biological term
Association: gene-biological term associations from literature-supported statements describing functions of genes
Measurement: association by literature curation
endothelin converting enzyme 1. The protein encoded by this gene is involved in proteolytic processing of endothelin precursors to biologically active peptides. Mutations in this gene are associated with Hirschsprung disease, cardiac defects and autonomic dysfunction. Alternatively spliced transcript variants encoding different isoforms have been noted for this gene.[provided by RefSeq, Sep 2009] (NCBI Entrez Gene Database, 1889)

Genes (24):
MME, LRP1, TACR1, MMEL1, TTR, ACE, ECE1, PLG, AGER, ARRB2, NTSR1, MMP3, NR1H2, NR1H3, EDN1, NTS, PLAT, CRHR1, ECE2, MMP9, ARRB1, PRKCD, ADAM17, PTK2
